# ERK2 (mitogen-activated protein kinase 1)

Organism: Homo sapiens
Source: KEA3, The Kinase Library library
Content: substrates predicted from peptide-array kinase motifs

Predicted substrates (709):
POF1B, HDLBP, NCOA2, GEMIN5, GATAD2A, NIPBL, PPRC1, NOXA1, TXNRD3, GON7, JPH2, CAP2, KMT2C, ZDHHC5, MED13, PHC2, MICALL1, DOCK5, ADNP, CENPN, SRP72, CCDC86, TUT4, NUMA1, CDCA3,
PLEKHA4, KANK2, SP110, MAP3K21, ICE1, CEP170B, SOX5, NAV1, PTPN7, PWWP2B, MAP1A, BAIAP2L2, HIVEP1, VAC14, ZC3H14, BAG3, MUC12, USF1, MYBL2, RAD9A, PML, MTUS1, DNLZ, REV3L, SIPA1L3,
WNK1, ZFP36, OGA, SUPT5H, CHAF1A, CHD1, CNKSR1, PPFIA3, ARID5A, NPRL3, AGAP2, ZNF628, C2CD3, EDC4, SEPTIN5, DNM3, SENP6, ASAP1, MYO16, PPP1R13L, MYOM1, IRF3, HSH2D, CBL, DENND4C,
MSANTD2, TADA2B, NAB2, ARHGAP22, CDCA5, PRKAG2, PLEKHA6, MGA, SAMD4A, CENPT, ERBB2, ZNF462, FHDC1, NOP9, MAST1, AGAP3, UBAP2L, EML4, CNTLN, GRAMD1B, SCARF1, MISP, RIF1, MTNAP1, SCAF4,
CACTIN, NFATC4, SH3GL1, RGPD3, BRCA2, ZNF397, FLNB, PLEKHG5, FRMD4A, PHF1, RPAIN, INPP5E, BRME1, ACSL4, RGL3, FARP2, ARHGEF17, KMT2A, PRR33, SYT17, RAVER1, BIVM-ERCC5, PPFIA4, BAZ1A, FARP1,
MAP1B, GBF1, SETD1A, BICD1, TAOK2, USP10, ATXN2, AAK1, GSE1, SH2D3A, USF2, KCTD14, NR2C2, LARP4, DDX19B, FAT2, GLI4, ARAF, TP73, MSL3B, LSP1, PHRF1, NDE1, GGCT, EPS8L3,
RAB42, CTTNBP2NL, UBE4B, FOXQ1, ACACA, DNTTIP2, BLTP3B, N4BP3, ARHGEF11, MELK, GPATCH2L, SRGAP3, POLA1, MYPN, SAMHD1, AFF4, HIF1A, BBC3, MYCN, CD2AP, WIPF3, KLHDC4, RELL1, FOSL2, RAB4A,
FOXN3, HERC2, RAI1, MAST3, ZC3H4, IRS1, TSC22D4, CEP350, SIPA1L1, CEP89, TRIP10, ZNF608, DENND4A, AGL, CARD14, PEAK1, TTN, SNTB2, ESCO1, CORO2A, MAPKAPK2, GTF2I, COIL, AKAP11, ACVR2A,
PROSER3, MEX3C, TRPS1, CIT, MDC1, CHD4, PXN, ANK2, GIGYF2, ACTL7B, RAP1GAP, REPS1, YIPF1, THEMIS, FLNA, GRB10, SHROOM3, ORAI1, BAHCC1, AHNAK, GYS1, ZXDC, ISL2, SYTL2, ULK1,
BAP1, RBM20, ARID1A, LIMD1, NHERF4, TNRC18, SYNPO, USP20, CBARP, NECTIN2, SPECC1, E2F3, KMT2D, KIAA1217, TRMT1, TSHZ2, NCOR2, MYLK, MAST4, RGPD8, RCSD1, PPFIBP1, CRYBG1, MYC, MPRIP,
EZHIP, STMN1, HPS5, INPP5D, ARHGEF2, TANC1, KIF15, TPR, BEST3, DNMBP, ZYX, DCAF1, APLF, TNS2, ATP2A3, CASKIN1, RBL1, MYOM2, CHD2, DTX1, HSF1, EXPH5, NIBAN3, JMJD1C, AFF1,
SCAF11, PIKFYVE, CARMIL1, MYO9A, AFF2, CBLB, SPEN, USP36, TJAP1, GGA3, TTC31, CAPN3, AFAP1, POLR2A, MMP1, PTPDC1, MACF1, PPP1R13B, PPP1R15A, TRIM13, PPP2R3A, TP53BP1, ZFYVE26, RABEPK, UBN2,
MARF1, U2AF2, SETD1B, RGPD2, CAPN15, PHACTR4, AFDN, GFI1, LARP1B, ZMYND8, SHANK3, SRGAP2, PNKP, DOCK1, DTL, WDR47, BRF2, LSR, ERF, DCX, SZT2, MTCL1, ARHGAP4, BCL11A, ZNF609,
MLANA, VRK3, RAB11FIP2, BIN2, MKI67, SORBS3, KNL1, PALLD, BUD13, MSL3, PPP1R3G, HTRA2, PCIF1, ANKRD12, SIK3, IQCE, PHF8, FAM110D, KDM3B, ZNF280C, ZNF219, BRD10, ORC1, CPNE5, CSDC2,
MYRF, ZZEF1, TRAK2, SYNPO2L, BTBD10, ENDOV, SLC9A2, PHF3, MAPT, GATA4, IKZF4, SRCAP, FMNL2, ANKRD52, RSBN1, ZNF768, CFAP97, NREP, ACD, PCLO, XIRP1, POLH, FRS2, RSL1D1, TMIGD2,
DMWD, MAST2, PHF6, COBL, IQCC, CEBPE, DYNC1LI1, DLG5, GRIP2, SORBS1, JUN, ZNF446, ETV6, ARHGEF6, ZNF318, TGIF1, USP15, CDC25C, RSPH3, AKAP4, SHANK2, PHIP, PTPN3, PRDM2, POLR3D,
FASN, TMEM131, AHCTF1, TMEM94, ACSL5, UTP14A, ITPKB, LSM11, SNTA1, FTSJ3, ZNF638, CMYA5, CEP135, BRD4, BLTP1, TCF7L2, TH, ITCH, LMOD2, MAPKBP1, CHD3, SYTL5, RBSN, AKAP9, CIC,
ADD3, ATP2B4, SOS1, MSL1, ZNF174, RITA1, ISL1, MINDY1, NOS2, PCF11, SNCAIP, NCOA3, RNF216, GTF3C2, HSPA12B, LMNA, FBXO42, PRAM1, CAMSAP3, RAPGEF3, INO80B, PRR11, HAUS6, WDFY4, OBSCN,
JADE2, CRACD, ZC3HC1, RPTOR, MAP7D3, HMG20A, KIF14, SIRT6, MBD5, DUSP16, USP35, FLNC, TANC2, RPS6KA5, RLF, PRC1, KARS1, MYO18B, NES, NKX2-4, IL6R, ZGRF1, SETD5, RBFOX2, RBM17,
ARHGAP39, LAMA1, RNF169, SENP3, VCY, FMN1, KIAA1671, NPM1, HEXIM2, TLE3, CDK13, TNS4, CRTC3, ARHGAP17, RERE, ARHGEF18, SEC62, PPFIA1, FCHSD2, CEP128, XIRP2, ETV1, BEND5, TNS1, RABGAP1,
WEE1, LIG3, TET3, KAT7, LRCH2, RANBP2, TMEM259, CHD9, NSA2, SYT11, MAF, AGAP1, SEPHS1, MYCBP2, TLE4, SRSF1, SSH1, SEC24B, TPX2, MT-ATP8, SAMD4B, RAPH1, VPS13B, SRRM2, AMOT,
AHDC1, ZCCHC8, SLBP, KCNJ12, PHF20L1, PDXDC1, BCL11B, KANSL1, BCOR, DCP1A, GMEB1, KCNB1, KIAA0753, LARP4B, MTX1, ABL1, PKN3, SPHK2, SAC3D1, CCP110, KMT2B, BCL9L, LARP1, RBBP8, PRPF3,
SLCO4A1, KRI1, ATF7IP, ARHGEF40, PHLDB1, RBBP8NL, PTHLH, PLEKHN1, SPEG, LTN1, BICC1, CPEB4, ETS1, PBRM1, SAMD11, FAM53B, EPN3, MECOM, SKA3, IRS2, RTKN, SAMD14, NFAT5, RB1, MAP3K11,
ATF6, STAT3, L3MBTL2, CENPE, SARM1, BSN, TRIO, PKMYT1, FNBP1, ZNF598, TRERF1, ATXN2L, EP300, RGPD1, GAREM1, TLE1, KCNQ3, ELK1, SEMA6B, IL4R, PAK6, CTDNEP1, MICAL3, SLX4, ZC3H13,
HDAC7, PKN1, OGFR, RASL11A, EPB41L5, FANCM, TJP1, MPG, ATAD2, DAB2IP, NFATC1, CDR2L, MYBBP1A, AAAS, SIRT1, TBC1D1, DTX3L, SPECC1L, KRABD3, ZNF48, CUX1, ARHGEF25, SNUPN, SLAIN1, SCAF1,
SVIL, TBKBP1, PPP6R1, MEPCE, ANKRD34A, HUWE1, FRY, ERCC5, WIZ, TAF4B, SHARPIN, PARVB, TBC1D4, ETV3, ERRFI1, CNOT12, NDC1, NFE2L2, DHX38, NFATC2, BRSK1, CNOT10, RORA, RANBP9, NFATC2IP,
RSBN1L, KIF1C, NHSL2, MAP2, KDM2A, PHF2, RGPD5, RPL18, RC3H2, TUSC1, DDX49, FOXO3, RAB11FIP5, TEP1, INPPL1, RIPOR1, GAB2, NACAD, MUC16, ACOT2, NHS, DDX19A, JUND, PTH1R, VPS37D,
ZNF592, SLAIN2, WAC, DOT1L, PARVA, ZC3H12D, CDC6, EPS8L2, EPC1, SLC2A4RG, RBL2, OXSR1, PERM1, CRY2, TSC2, ZFHX3, BCLAF1, INO80, JADE3, TAF3, RGPD6, TPPP, SOCS6, CHAMP1, ZNF629,
BAZ2A, VCY1B, FGD4, GTSE1, TICRR, CDKN2AIP, CRTC2, HIVEP2, PRR36
